Relations of Homo sapiens CTNND2 in MSigDB transcription factor motif sets, through Pathway Commons

CTNND2 has its expression controlled by CREB1; E2F1; GTF3A; IRF1; MAZ; MEF2A; MYOG; NR3C1; NR6A1; PAX4; PDX1; POU2F1; POU3F2; TFDP1; TP53; VSX1; ZIC1.